# negative regulation of toll-like receptor 3 signaling pathway (GO:0034140)

Organism: Mus musculus
Source: miEAA, GO Annotations indirect mature

microRNAs (7):
mmu-miR-136-5p, mmu-miR-23a-3p, mmu-miR-29b-3p, mmu-miR-329-3p, mmu-miR-362-3p, mmu-miR-466q, mmu-miR-873a-5p
